Organism: Rattus norvegicus
Source: MSigDB C2, Enrichment Map gene sets
Note: members projected from human orthologs

Genes (61):
Prkch, Ednrb, Mapk1, Gna14, Gnai2, Adcy2, Prkcg, Adcy5, Jak2, Crk, Fos, Gnaz, Prkcd, Gnal, Mapk3, Cysltr1, Gna12, Slc9a1, Adcy7, Ednra, Col1a2, Gnaq, Adcy4, Gnai1, Raf1,
Adcy6, Mapk8, Plcb3, Adcy1, Akt1, Hras, Trpc6, Plcb1, Slc9a3, Gnao1, Col3a1, Mapk14, Rac1, Src, Mmp1, Gna11, Prkcb, Edn1, Prkca, Adcy3, Bcar1, Prkcq, Cysltr2, Plcb2, Rhoa,
Jun, Prkce, Map2k2, Ptk2b, Adcy8, Gna15, Map2k1, Pla2g4a, Edn2, Gnai3, Edn3

Pathway: PID_ENDOTHELIN_PATHWAY
